# Child Development Deviations

Organism: Homo sapiens
Source: DisGeNET, all sources
Class: Mental or Behavioral Dysfunction

Score 0.3 or more (29):
- KIF1A (kinesin family member 1A)
- CBL (Cbl proto-oncogene)
- CHD4 (chromodomain helicase DNA binding protein 4)
- CHRNA4 (cholinergic receptor nicotinic alpha 4 subunit)
- DRD2 (dopamine receptor D2)
- KCNQ2 (potassium voltage-gated channel subfamily Q member 2)
- LRP2 (LDL receptor related protein 2)
- MECP2 (methyl-CpG binding protein 2)
- NTRK2 (neurotrophic receptor tyrosine kinase 2)
- PMP22 (peripheral myelin protein 22)
- MAPK3 (mitogen-activated protein kinase 3)
- PTEN (phosphatase and tensin homolog)
- SLC2A1 (solute carrier family 2 member 1)
- SLC6A8 (solute carrier family 6 member 8)
- TBCD (tubulin folding cofactor D)
- SLC4A4 (solute carrier family 4 member 4)
- SLC33A1 (solute carrier family 33 member 1)
- STAMBP (STAM binding protein)
- MSL3 (MSL complex subunit 3)
- PNKP (polynucleotide kinase 3'-phosphatase)
- NANS (N-acetylneuraminate synthase)
- ARFGAP1 (ARF GTPase activating protein 1)
- AS3MT (arsenite methyltransferase)
- KCNT1 (potassium sodium-activated channel subfamily T member 1)
- WDFY4 (WDFY family member 4)
- CAMKMT (calmodulin-lysine N-methyltransferase)
- DOCK8 (dedicator of cytokinesis 8)
- SHANK3 (SH3 and multiple ankyrin repeat domains 3)
- CNTN4 (contactin 4)

UMLS: C0085996
